response to fenofibrate
Canis lupus familiaris, Gene Ontology annotations

Any process that results in a change in state or activity of a cell or an organism (in terms of movement, secretion, enzyme production, gene expression, etc.) as a result of a fenofibrate stimulus.

Identifier: GO:1901557
Parent terms: is a response to ether; is a response to ketone
Aspect: biological process
Evidence codes: IEA electronic annotation

Genes annotated directly (1):
- ABCB4 (ATP binding cassette subfamily B member 4): involved in, IEA
